Transcription factor: ZBTB9 (zinc finger and BTB domain containing 9)
Species: Homo sapiens
Database: ChEA3 tissue library, endocrine glands
Content: genes co-expressed with the factor in samples of this tissue

Co-expressed genes (300):
GNG12, PI4K2A, DNAJC25-GNG10, NCR3LG1, RP11-403B2.10, CLDND1, ZNF367, RPRD1B, DYRK3, RCOR1, KCTD7, C1GALT1, RBM27, SLC35A2, DOHH, E2F3, SGPP1, TIPARP, FEM1C, GPR3, AP1S2, ARL13B, EZH2, YWHAG, ZSWIM4,
ZNF670, ENTPD7, SRP54, OCLM, ARL5B, RP4-814D15.1, ZNF787, PVR, ZBTB34, ETF1, USP36, PTGS2, RAD17P2, ZSCAN9, KPNA4, TLCD3A, YBX1, PAICSP1, TTI1, DTL, SNX12, TOR1B, HIF1A, E2F1, NUP153,
M6PR, GPRIN1, RAB8B, MAGEA3, HACD2, SLC19A2, MAD2L2, PTBP3, RP11-30H9.1, B3GNT5, RFK, SLC3A2, ATAD2, YES1, MTPN, SUCLA2P2, SHOX2, TRMT61A, URB2, ARL8B, MAGEA1, CUL2, TRPC4, RP11-272L13.4, SOCS4,
ALYREF, ZBTB6, ZNF281, MAGEA12, RP11-673E1.3, ARRDC4, ZNF695, BUD13, SDCBP, CTBP2P8, HNRNPK, CCDC112, RBL1, LRRC8E, RAD18, TPBG, MCM7, ZNF35, RALGAPA1P1, SLC9A6, MTND4P32, GAS2L3, NUP58, ELL, ZBTB11,
DDX20, EIF4H, MED1, RP11-235P11.1, WDCP, DMRTA1, RPS6KA3, RP11-529K1.3, HMGB1P14, ATG4D, FANCB, ZNF441, CDK2, COX6A1P2, ZNF473, DNAJC8, AKIRIN1, AC002075.3, TET1P1, MAPK6, MAGEC2, CKS1BP3, EREG, ZBTB10, MMP16,
TAF4, ZNF887P, NXT1, POLR3D, MAGEA2, YWHAZ, RP11-18B3.2, SERPINB2, KLHL25, EPHA5, SCML1, MYH13, CYCS, MAGEA2B, ILRUN, NEU1, PAQR3, CHD1, CDC42, CD70, HASPIN, CDC25A, LAMP2, KCTD9, RP11-59E19.3,
RAD23B, RP3-468K18.6, PHF23, KLHL26, AC073091.2, RP11-39C10.1, FERMT2, HNRNPA1P29, H2BP1, H2AC15, ONECUT2, NUFIP2, RLF, MTND5P26, ATP6V1B2, RPL21P121, KRT18P54, RRN3, ODC1, KLF10, C4orf46, SIX4, PSMD8, ZNF398, CCNT1,
H4C14, RBM24, ACSL4, ABHD17B, SRPK2, RP11-335E8.1, NOC2L, RP11-575G13.2, ULBP3, GCNT1P2, ZNF878, PTGER2, VPS18, ZNF627, MCM10, NFIL3, SET, RP11-959I15.1, NCAPG2, UBR7, NEMP1, SRFBP1, COQ10BP2, MRPS18BP2, GBA1,
RP11-406H23.5, RP3-407E4.4, PDHA1P1, LRRC59, CPEB2, NAMPTP1, PLEKHF2, TOPORS, VMA21, CXADR, H2AC16, ZNF625-ZNF20, DUTP2, CCL26, ATP6V1D, MARCKS, RBBP8, AGFG1, MAGEA9B, CBL, CDKN2AIP, MFAP3, GS1-124K5.12, AKR7A2P1, FAM111B,
CELF1, FOXJ3, C1orf216, RP11-1070B7.2, ZNF155, H2AC18, UBE2E1, GEM, BATF3, CEND1, ADAM17, VAPA, TFRC, RBM48P1, CFHR3, MEX3D, TUFT1, EAF1, KHDRBS3, CDKN2B, ASPHD1, CTB-75G16.1, CRYZP1, BAG4, NF1P4,
FOXD1, SEC61A2, ZNF433, ZKSCAN8, ZNF146, MEX3B, H4C4, TMPRSS15, RASAL2, HES4, DONSON, ELK1, AMD1, TNFRSF12A, KIF24, NXT2, OTOGL, NOP9, RBM12, BAZ1B, FANCA, PNP, MKLN1, KRASP1, CTD-2540L5.9,
VGF, TAF9, LCORL, DNTTIP2, MTATP6P19, AK4, RP11-447G11.1, LTN1, PTAR1, AL365181.1, DSCR4, TWSG1, CAP1, RP11-225N10.3, GPNMB, PLAGL2, PPP1R15A, KCTD5, RP11-529H22.1, GPR176, HEXB, ZFYVE1, RNF175, ZC3H12A, PLK4
